# PMC7299312-pgen.1008601.s013.xlsx-UP E P NUP Endo 1 EndoIV-Unnamed 11

Organism: Homo sapiens
Source: Enrichr library Rummagene signatures
Set type: gene sets mined from supplementary tables of open-access papers
Resource: https://rummagene.com/

Labelled up (26):
ASAH1 AVPR1A BTBD3 CADPS2 CCBE1 CD109 CDKL1 ECM2 EEIG1 HSD17B11 LIN7A LY75 LY75-CD302 MBNL2 MGP MITF MME MYLIP OSR2 PLXNC1 POLR1F PPP1CB PXK RASL11A RSPO1
SLC12A2

Study: PMC7299312
